Organism: Mus musculus
Source: Enrichr library MGI Mammalian Phenotype 2017
Set type: genes associated with a phenotype

Genes (35):
- Fgfr2 (fibroblast growth factor receptor 2)
- Gtf2ird1 (general transcription factor II I repeat domain-containing 1)
- Ehmt1 (euchromatic histone methyltransferase 1)
- Ccnd1 (cyclin D1)
- Ctsk (cathepsin K)
- Npr2 (natriuretic peptide receptor 2)
- Tgfb1 (transforming growth factor, beta 1)
- Ltbp3 (latent transforming growth factor beta binding protein 3)
- Cdo1 (cysteine dioxygenase 1, cytosolic)
- Baz1b (bromodomain adjacent to zinc finger domain, 1B)
- Mast4 (microtubule associated serine/threonine kinase family member 4)
- Mecp2 (methyl CpG binding protein 2)
- Nsd2 (nuclear receptor binding SET domain protein 2)
- Atr (ataxia telangiectasia and Rad3 related)
- Msx2 (msh homeobox 2)
- Ehd1 (EH-domain containing 1)
- Zic3 (zinc finger protein of the cerebellum 3)
- Sirt6 (sirtuin 6)
- Ednra (endothelin receptor type A)
- Foxa2 (forkhead box A2)
- Cbx2 (chromobox 2)
- Dmrt3 (doublesex and mab-3 related transcription factor 3)
- Slc6a5 (solute carrier family 6 (neurotransmitter transporter, glycine), member 5)
- Mecom (MDS1 and EVI1 complex locus)
- Aff3 (AF4/FMR2 family, member 3)
- Papss2 (3'-phosphoadenosine 5'-phosphosulfate synthase 2)
- Mmp14 (matrix metallopeptidase 14 (membrane-inserted))
- Dym (dymeclin)
- Nphp3 (nephronophthisis 3 (adolescent))
- Spry4 (sprouty RTK signaling antagonist 4)
- Lmna (lamin A)
- Fgfr3 (fibroblast growth factor receptor 3)
- Dnm3os (dynamin 3, opposite strand)
- Diaph1 (diaphanous related formin 1)
- Rai1 (retinoic acid induced 1)

Gene list: MP:0000120 malocclusion
